adrenal carcinoma
Danio rerio, Alliance of Genome Resources disease annotations

An adrenal cancer that is located in the cortex (steroid hormone-producing tissue) of the adrenal gland and that has material basis in abnormally proliferating cells derives from epithelial cells.

Identifier: DOID:3950
Synonyms: carcinoma of the adrenal gland
Parent terms: is a carcinoma; is a adrenal gland cancer
Evidence codes: IEA electronic annotation

Associated genes (1):
- ptn (pleiotrophin): implicated via orthology, IEA based on PTN (Hsa)
